GO term: alpha-2B adrenergic receptor binding
Species: Danio rerio
Database: Gene Ontology annotations
Description: Binding to an alpha-2B adrenergic receptor.
Identifier: GO:0031695
Parent terms: is a adrenergic receptor binding
Aspect: molecular function
Evidence codes: IBA biological aspect of ancestor

Genes annotated directly (1):
- aplp1 (amyloid beta precursor like protein 1): enables, IBA
